16621969-Table2
Homo sapiens, Harmonizome dataset GeneSigDB Published Gene Signatures

Study: PMID:16621969
Link: http://genesigdb.org/genesigdb/signaturedetail.jsp?signatureId=16621969-Table2
Set type: PubMedID
Association: gene-PubMedID associations by PubMedID of publication reporting gene signature
Measurement: association by data aggregation

Genes (13):
- ARAF (A-Raf proto-oncogene, serine/threonine kinase)
- CACNG4 (calcium voltage-gated channel auxiliary subunit gamma 4)
- CHRNA5 (cholinergic receptor nicotinic alpha 5 subunit)
- CNOT9 (CCR4-NOT transcription complex subunit 9)
- FRG1 (FSHD region gene 1)
- IFNAR1 (interferon alpha and beta receptor subunit 1)
- IL10RA (interleukin 10 receptor subunit alpha)
- NCF1 (neutrophil cytosolic factor 1)
- SERPINB2 (serpin family B member 2)
- TMEFF1 (transmembrane protein with EGF like and two follistatin like domains 1)
- TRAF3 (TNF receptor associated factor 3)
- TTC3 (tetratricopeptide repeat domain 3)
- UBXN1 (UBX domain protein 1)
